# GO0030165 pdz domain binding

Organism: Mus musculus
Source: miEAA, miRWalk GO mature

microRNAs (46):
mmu-let-7b-5p mmu-miR-124-3p mmu-miR-125b-5p mmu-miR-136-5p mmu-miR-140-5p mmu-miR-149-5p mmu-miR-15a-5p mmu-miR-16-5p mmu-miR-17-5p mmu-miR-181a-5p mmu-miR-184-3p mmu-miR-18a-5p mmu-miR-190a-5p mmu-miR-194-5p mmu-miR-19b-3p mmu-miR-1a-3p mmu-miR-205-5p mmu-miR-206-3p mmu-miR-20a-5p mmu-miR-214-3p mmu-miR-216a-5p mmu-miR-217-5p mmu-miR-21a-5p mmu-miR-223-3p mmu-miR-24-3p
mmu-miR-26a-5p mmu-miR-297a-5p mmu-miR-29b-3p mmu-miR-301b-3p mmu-miR-30e-5p mmu-miR-31-5p mmu-miR-324-3p mmu-miR-324-5p mmu-miR-326-3p mmu-miR-340-5p mmu-miR-34b-5p mmu-miR-362-5p mmu-miR-425-5p mmu-miR-451a mmu-miR-466h-5p mmu-miR-486a-5p mmu-miR-503-5p mmu-miR-541-5p mmu-miR-758-3p mmu-miR-7b-5p mmu-miR-9-5p
